Organism: Mus musculus
Source: MSigDB 2026.2.Mm, Mammalian Phenotype Ontology

Members (10):
Rdh11, Rlbp1, Rdh8, Rbp1, Rdh12, Rpe65, Abca4, Rdh5, Plin2, Rho

Gene set: MP_DELAYED_DARK_ADAPTATION
increase in time required for the eye to recover its sensitivity in the dark following exposure to bright lights
Exact source: MP:0003011
